clathrin-coated vesicle membrane
Homo sapiens, Harmonizome dataset GO Cellular Component Annotations 2023

The lipid bilayer surrounding a clathrin-coated vesicle. (Gene Ontology, GO_0030665)

Link: http://amigo.geneontology.org/amigo/term/GO:0030665
Set type: cellular component
Association: gene-cellular component associations from curated gene annotations
Measurement: association by literature curation

Genes (91):
- ADRB2 (adrenoceptor beta 2)
- AP1G1 (adaptor related protein complex 1 subunit gamma 1)
- AP2A1 (adaptor related protein complex 2 subunit alpha 1)
- AP2A2 (adaptor related protein complex 2 subunit alpha 2)
- AP2B1 (adaptor related protein complex 2 subunit beta 1)
- AP2M1 (adaptor related protein complex 2 subunit mu 1)
- AP2S1 (adaptor related protein complex 2 subunit sigma 1)
- APOB (apolipoprotein B)
- APOE (apolipoprotein E)
- AREG (amphiregulin)
- AVP (arginine vasopressin)
- AVPR2 (arginine vasopressin receptor 2)
- BTC (betacellulin)
- CD207 (CD207 molecule)
- CD3D (CD3 delta subunit of T-cell receptor complex)
- CD3G (CD3 gamma subunit of T-cell receptor complex)
- CD4 (CD4 molecule)
- CD74 (CD74 molecule)
- CD9 (CD9 molecule)
- CFTR (CF transmembrane conductance regulator)
- CHRM2 (cholinergic receptor muscarinic 2)
- CLINT1 (clathrin interactor 1)
- CLTA (clathrin light chain A)
- CLTB (clathrin light chain B)
- CLTC (clathrin heavy chain)
- DENND1A (DENN domain containing 1A)
- DNAJC5 (DnaJ heat shock protein family (Hsp40) member C5)
- EGF (epidermal growth factor)
- EGFR (epidermal growth factor receptor)
- ENTHD1 (ENTH domain containing 1)
- EPGN (epithelial mitogen)
- EPN1 (epsin 1)
- EPN2 (epsin 2)
- EPN3 (epsin 3)
- EREG (epiregulin)
- F3 (coagulation factor III, tissue factor)
- FCGR1A (Fc gamma receptor Ia)
- FCGR1BP (Fc gamma receptor Ib, pseudogene)
- FZD2 (frizzled class receptor 2)
- FZD4 (frizzled class receptor 4)
- FZD5 (frizzled class receptor 5)
- GAD1 (glutamate decarboxylase 1)
- GAD2 (glutamate decarboxylase 2)
- GNAO1 (G protein subunit alpha o1)
- HBEGF (heparin binding EGF like growth factor)
- HLA-DPA1 (major histocompatibility complex, class II, DP alpha 1)
- HLA-DQA1 (major histocompatibility complex, class II, DQ alpha 1)
- HLA-DQA2 (major histocompatibility complex, class II, DQ alpha 2)
- HLA-DQB2 (major histocompatibility complex, class II, DQ beta 2)
- HLA-DRA (major histocompatibility complex, class II, DR alpha)
- HLA-DRB1 (major histocompatibility complex, class II, DR beta 1)
- HLA-DRB3 (major histocompatibility complex, class II, DR beta 3)
- HLA-DRB4 (major histocompatibility complex, class II, DR beta 4)
- HLA-DRB5 (major histocompatibility complex, class II, DR beta 5)
- HSPA8 (heat shock protein family A (Hsp70) member 8)
- IGF2R (insulin like growth factor 2 receptor)
- IL7R (interleukin 7 receptor)
- KIAA0319 (KIAA0319)
- LDLR (low density lipoprotein receptor)
- LDLRAP1 (low density lipoprotein receptor adaptor protein 1)
- LRP2 (LDL receptor related protein 2)
- M6PR (mannose-6-phosphate receptor, cation dependent)
- MYCBPAP (MYCBP associated protein)
- NECAP1 (NECAP endocytosis associated 1)
- NECAP2 (NECAP endocytosis associated 2)
- RAB35 (RAB35, member RAS oncogene family)
- RAB3A (RAB3A, member RAS oncogene family)
- RAB5A (RAB5A, member RAS oncogene family)
- RASSF9 (Ras association domain family member 9)
- ROR2 (ROR family WNT receptor 2)
- SCARB2 (scavenger receptor class B member 2)
- SH3GL2 (SH3 domain containing GRB2 like 2, endophilin A1)
- SLC17A7 (solute carrier family 17 member 7)
- SLC18A1 (solute carrier family 18 member A1)
- SLC18A2 (solute carrier family 18 member A2)
- SLC18A3 (solute carrier family 18 member A3)
- SLC2A8 (solute carrier family 2 member 8)
- SLC32A1 (solute carrier family 32 member 1)
- SYT1 (synaptotagmin 1)
- SYT2 (synaptotagmin 2)
- SYT9 (synaptotagmin 9)
- TFRC (transferrin receptor)
- TGFA (transforming growth factor alpha)
- TGOLN2 (trans-golgi network protein 2)
- TYRP1 (tyrosinase related protein 1)
- VAMP2 (vesicle associated membrane protein 2)
- VAMP3 (vesicle associated membrane protein 3)
- VAMP4 (vesicle associated membrane protein 4)
- VAMP7 (vesicle associated membrane protein 7)
- VAMP8 (vesicle associated membrane protein 8)
- WNT5A (Wnt family member 5A)
